Botrytis cinerea T4: curated Gene Ontology annotations
Source: UniProt-GOA
Evidence codes: EXP inferred from experiment

cytoplasm (cellular component, GO:0005737)
- atg3 (Autophagy-related protein 3): located in, EXP PMID:29417220
- atg7 (Ubiquitin-like modifier-activating enzyme atg7): located in, EXP PMID:29417220

phagophore assembly site (cellular component, GO:0000407)
- atg7: located in, EXP PMID:29417220

cyanide hydratase activity (molecular function, GO:0030196)
- chy (Cyanide hydratase): enables, EXP PMID:26521240
